minus-end-directed organelle transport along microtubule
Canis lupus familiaris, Gene Ontology annotations

The directed movement of an organelle towards the minus end of a microtubule, mediated by motor proteins. This process begins with the attachment of an organelle to a microtubule, and ends when the organelle reaches its final destination.

Identifier: GO:0072385
Synonyms: microtubule minus-end-directed organelle localization
Parent terms: is a organelle transport along microtubule
Aspect: biological process
Evidence codes: IEA electronic annotation

Genes annotated directly (2):
- BICD1 (BICD cargo adaptor 1): involved in, IEA
- MREG (melanoregulin): involved in, IEA
